Organism: Homo sapiens
Source: DisGeNET, all sources
Class: Disease or Syndrome

Score 0.3 or more (6):
- COL2A1 (collagen type II alpha 1 chain)
- COL11A2 (collagen type XI alpha 2 chain)
- EDN1 (endothelin 1)
- FGF14 (fibroblast growth factor 14)
- GATA2 (GATA binding protein 2)
- NPPC (natriuretic peptide C)

Score 0.1 to 0.3 (1):
- MMP3 (matrix metallopeptidase 3)

Score below 0.1, mostly text-mined (16):
- ARSL (arylsulfatase L)
- RUNX2 (RUNX family transcription factor 2)
- COL10A1 (collagen type X alpha 1 chain)
- COMP (cartilage oligomeric matrix protein)
- IL1R1 (interleukin 1 receptor type 1)
- IL10 (interleukin 10)
- NGF (nerve growth factor)
- CCL2 (C-C motif chemokine ligand 2)
- SOX9 (SRY-box transcription factor 9)
- VEGFA (vascular endothelial growth factor A)
- ITGBL1 (integrin subunit beta like 1)
- ADIPOQ (adiponectin, C1Q and collagen domain containing)
- HDAC9 (histone deacetylase 9)
- WWP2 (WW domain containing E3 ubiquitin protein ligase 2)
- SIRT7 (sirtuin 7)
- CCR2 (C-C motif chemokine receptor 2)

Disease: Cartilage Diseases
UMLS: C0007302
